Organism: Homo sapiens
Source: Harmonizome dataset TargetScan Predicted Nonconserved microRNA Targets
Set type: microRNA
Association: target gene-microRNA associations predicted using nonconserved miRNA seed sequences
Measurement: association by computational motif search

Genes (462):
ZNF322P1, CASP6, LOC100132146, NF1, LIPJ, PRKACB, ATOSA, KERA, NRP2, SYT14, GLOD4, TRMT13, DNAJC12, LOX, SRSF1, INPP4B, HDAC8, TM9SF3, TTC29, DACH1, VIM, ZNF579, CIBAR1, WNT5A, NUP43,
TMEM230, WDR72, ZKSCAN7, CWF19L1, SESN1, EPM2A, MAGEA12, ZNF451, LIX1, DENND1B, CHM, LOC100533997, S100Z, RBIS, TPH2, NCAPG2, MAGEA2B, MSRB1, ZDHHC15, RRAGD, KRTAP5-9, GRK5, ZNF773, ZNF615, RTL3,
MAGEA5P, OPRM1, RIMBP2, PDZD9, SEPTIN10, CRYBA1, CEP20, GLRB, PCDHB4, MAGEA6, MAGEA1, ASXL3, ARHGAP6, NUDT4, FBXL14, KANSL2, CEP85L, LONP2, TCP11L1, PRAMEF1, PRAMEF2, STYK1, SLC15A4, NACC2, LHX6,
NAP1L3, RC3H1, GPR171, BACE1, ADAMTS14, ACBD3, MAGEA3, ATP6V0D2, LMAN1, ITGBL1, NTRK2, B3GLCT, RCOR1, C9orf152, USP48, PKIA, ARID3A, ITGB2, MAGEA2, DSCR4, MOB1B, MITF, GYG2, GAPVD1, PMP22,
PALLD, AACS, SLCO1A2, STAG1, YTHDF3, GOLT1B, EHD3, RNF182, SLC1A1, TNFRSF9, PPHLN1, B3GALT5, GALNT15, GPD1L, SSR2, CYP1A1, ZNF143, OLFM3, TCP11L2, DTNBP1, PNISR, ILRUN, CD244, PHF11, HDHD2,
DLGAP1, ETNK1, GNAI1, TMPRSS11E, COL6A6, SLC9A9, FOXA2, GSPT1, HOMEZ, ADIRF, LOC400736, ST6GALNAC3, GNG12, FKTN, FBXO3, MMP20, ZNF786, PRAMEF14, BNC1, ACAT1, GABRA2, TMEM267, CBX1, EDEM3, ZNF146,
ZNF286A, THNSL1, FYB1, ZNF200, PLEKHG2, ZNF286B, CCL11, CUX2, LILRA6, CD22, ADH6, FGF23, EMC1, EIF2D, CORIN, PSTPIP2, REPIN1, UGGT1, GNRH1, ZNF641, WNT4, SYNPO2, ZNF418, C22orf46P, MAB21L1,
ASAP2, LRRC75B, GOLGA6D, RIMS2, ZKSCAN5, PCYOX1L, ZNF682, NUP160, BLOC1S6, PDE1B, PARG, TMBIM1, TSLIG2, CCDC32, DPP10, C22orf39, PTGFRN, VARS2, TRAPPC3, ZNF571, NDUFB8, C9orf85, ZNF708, UPP2, GPR63,
SERF1A, ZNF549, VPS26C, NEMP1, SERF1B, KIFC3, ITGA5, RFT1, DOK3, ZNF80, MRPS25, PRKCQ, ARF1, ATXN7L3B, KAT2B, SLC19A4P, AQP1, CSTF3, SUZ12, FEZ1, WDR77, FZD6, KDM3B, EML6, RPAP3,
TTC17, TIPE3, PGPEP1L, RGPD3, FGD4, COL3A1, XKR8, DTNA, PAPLN, OSGEPL1, DNAJC27, NALF1, CDS1, ZNF493, CTSC, RGL2, ZNF676, EFCAB12, FLJ44635, ARFIP1, GLYATL1, TUBAL3, TAOK1, NAALADL2, DMAC1,
ZNF781, ZNF519, KLHL41, MRPS30, MGLL, SLC2A4, PTPN22, COA4, SNCAIP, ANKRD28, HGF, BABAM2, DNALI1, WT1, TSPAN13, SAPCD1, SYT4, CALCOCO2, ASB5, TFF2, PLEKHM1, XKR4, CDHR1, NCK1, NSD1,
SNRPE, CCDC50, HRK, SOWAHA, PGRMC2, EMC2, LATS1, ZNF124, USP32, ADRB3, CDCP1, TINF2, PTGDR, EHBP1, SMARCA1, INSYN2B, ST8SIA4, DYRK1A, GLUD1, RNF175, MICU3, IFT74, USP38, GTPBP10, SYNCRIP,
ACER3, HMGXB4, TRIM16L, ZNF596, RTL4, DDHD2, FFAR2, USP16, ZNF100, FOXR2, CCDC47, MESD, WTAP, YWHAZ, LILRA5, CD9, ELF5, SLAMF6, MTF1, GPX3, TRIM16, ATP6V1G2, TXK, SPATA6, ZNF616,
TMEM52B, SMIM7, SMAD7, TBCK, GBP3, GPT2, DDX10, ZBED1, CACNA2D4, FLNB, TMEM131, ANTXR1, FLII, GLUD2, PDYN, FCRLA, KATNBL1, SUPT4H1, POLD3, RAPGEF2, USP6, MEX3C, DCLK1, DLD, DAP,
GRK3, STMND1, PELI3, DENND1C, SLC32A1, NCAPH2, SH3BP2, PRPF38A, CYP51A1, GCOM1, MSRA, CRISPLD1, CALCRL, GINS1, LRIT2, ZNF566, RAB18, KCNMB1, WASF3, QRSL1, EFNB2, ANGPT1, ZNF555, INSIG1, PIGA,
SLC30A6, IQCH, SSH2, MAGEA4, EPHA8, RGPD6, COL21A1, ZBP1, GCC2, ARCN1, B3GNT2, HHAT, GGPS1, TLCD2, ACVR1, BTN3A1, F5, CDCA4, MDGA2, ZYG11B, FANCD2, BRAT1, RPP38-DT, BHLHE22, SEC63,
CLDN16, RGPD8, SLCO4C1, ZNF257, RNF113B, DDX19A, ANKHD1, ZNF776, NEURL1B, RASSF6, DNAJC6, MFN2, DISC1, RGPD5, KRTAP9-2, KRTAP9-8, STAG3L1, TMEM41B, TTC9, HS6ST2, TGM4, S100A7A, ZNF407, EPHA3, GRIA4,
GAD1, MGAM, GEN1, PADI3, FLT1, SLC22A2, ADAMTS17, DHRS12, ANK2, EEPD1, NLRP9, GRAMD2A, MAP7D3, CAPN2, NRP1, FMOD, USP36, CSF2RB, MAEA, GTF2F1, SULF2, RUFY2, KPRP, DTWD2, MTO1,
CSF1, CARNS1, RGPD4, SELENOS, NETO1, PSMA1, ULBP1, PSMA2, ZNF791, REEP1, FBXL17, CLEC14A

Gene set: hsa-miR-876-5p
Link: http://www.targetscan.org/cgi-bin/targetscan/vert_70/targetscan.cgi?mirg=hsa-miR-876-5p
